Organism: Xenopus tropicalis
Source: Gene Ontology annotations
Aspect: biological process
Evidence codes: IBA biological aspect of ancestor; IEA electronic annotation

Genes annotated directly (1):
- coa8 (cytochrome c oxidase assembly factor 8): acts upstream of or within, IEA

Genes annotated directly: involved in, IBA (7):
- LOC100487218 (uncharacterized LOC100487218)
- LOC101732196 (apoptosis-associated speck-like protein containing a CARD)
- LOC108644487 (neurofilament heavy polypeptide-like)
- LOC108648783
- LOC116407562 (NACHT, LRR and PYD domains-containing protein 1b allele 3-like)
- LOC116407632 (NACHT, LRR and PYD domains-containing protein 1b allele 2-like)
- nlrp1 (NLR family, pyrin domain containing 1)

Further genes annotated to more specific terms (29):
uri1, bcl2l1, tp63, topors, mcl1, LOC101734738, bak1, bcl2, hic1, hipk1, bok, ern2, prkdc, tp53, fhit, bcl2l2, casp9, ddit3, bax, hipk2, tp73, diablo, ern1, crip1, chek2,
map3k5, cdip1, hic2, chn2

GO term: intrinsic apoptotic signaling pathway
The series of molecular signals in which an intracellular signal is conveyed to trigger the apoptotic death of a cell. The pathway starts with reception of an intracellular signal (e.g. DNA damage, endoplasmic reticulum stress, oxidative stress etc.), and ends when the execution phase of apoptosis is triggered. The intrinsic apoptotic signaling pathway is crucially regulated by permeabilization of the mitochondrial outer membrane (MOMP).
Identifier: GO:0097193
Synonyms: intrinsic apoptotic pathway; intrinsic apoptotic signalling pathway; mitochondrial-mediated apoptotic pathway
Parent terms: is a intracellular signal transduction; is a apoptotic signaling pathway
Child terms with annotated genes: intrinsic apoptotic signaling pathway in response to DNA damage (23); intrinsic apoptotic signaling pathway in response to oxidative stress (2); intrinsic apoptotic signaling pathway in response to endoplasmic reticulum stress (4); intrinsic apoptotic signaling pathway by p53 class mediator (9)
